Transcription factor: ZNF354C (zinc finger protein 354C)
Species: Homo sapiens
Database: ChEA3 tissue library, urinary
Content: genes co-expressed with the factor in samples of this tissue

Co-expressed genes (300):
TIA1, PCDH18, TCF12, SEMA3D, NREP, RFX3, CDH11, ROBO2, CASD1, OPCML, PEG3, IL17RD, HEPH, MAP3K1, RNF144A, ZNF627, ZNF84, FREM1, N4BP2, ITGA9, DOK6, ZNF135, ZNF300, FAT4, FRAS1,
GPC3, GPC6, ZNF730, ARMCX1, PTPRG, ZNF532, THSD7A, ADGRL3, RAB11FIP2, DSEL, EDNRA, DACH1, ZNF521, MEST, ARMH4, POLR2M, SULT1E1, AGTR2, PTPRO, NOTCH2, HMCN1, ZIK1, FBN2, SCUBE3, SESN3,
ZNF704, PCM1, SMAD4, RCBTB2, TENM4, ADD3, CNTN4, ZNF334, TEX26, ANGPT1, GPX7, CRISPLD1, TP53BP1, COL21A1, ZNF418, KLHL13, ADAMTS16, ERBB4, RP11-366M4.14, ZNF300P1, DGKK, TRIB2, PCMTD2, CNTN5, KLHL14,
WT1, LRRC17, ST6GAL2, RECK, LAMB1, MMP16, KMT5B, LAMA1, ARMCX2, MAGEL2, ZBTB1, ARB2A, SEPTIN11, RIMBP2, RBFOX2, FSTL1, VCAN, LDB2, FERMT2, POLI, PDE3A, GRIN2A, EXTL2, ZNF518B, PCDHGB7,
PDGFRA, PLAG1, NDN, FZD4, EPM2AIP1, DCHS1, ADAMTS15, DACH2, EPB41L5, ZNF25, PDS5B, ST6GALNAC3, ZDHHC17, UNC5D, CARMIL1, TNKS, ZNF229, GUCY1B1, UNC5C, ZNF12, PJA2, PODXL, TRIL, PYGO1, STON1,
FLRT3, ATXN7L3B, GLG1, CSRNP3, UBTD2, ADGRL2, GTF2IP4, GNG2, RASSF8, SMAD9, SPRED1, LIFR, INPP5F, LCA5, TTC17, EPHA4, CFAP43, TSPYL5, WDR19, NOX3, GUCY1A1, ZNF132, ZNF770, FLRT2, PLXNA4,
ZNF454, KLF12, DNMT3A, DPYSL2, SENP7, NAALAD2, CNTN1, ZNF709, FMNL2, SMARCA1, SOCS6, TCF21, YAP1, CAMK2D, ALDH1A2, REST, ZNF189, CMTR2, PCDHB15, RASSF9, ZFP3, CPED1, C1QTNF7, BACE1, CCN4,
COL5A2, ITM2C, TMCC3, KLHL9, MEIS1, KCNT2, ZFP37, QKI, SLC39A10, PNMA3, UTRN, KIDINS220, PRKAR2B, SETBP1, EML4, ZNF181, NEO1, ZSCAN26, ZNF214, NES, ZBTB10, FNDC3A, OLFML3, NCAM1, APLNR,
ETV1, ZNF22, NBAS, ZNF663P, FZD1, UTP14C, DCDC2, MEX3C, SCN7A, DOC2B, MOXD1, SAMTOR, EGFL6, ZNF423, BMF, NEBL, PPP1R9A, GFRA2, C5orf24, TJP1, SALL1, SP3, FZD7, PIK3C2A, NID1,
SNCAIP, KIRREL2, PRKAR1A, PDGFD, OLFM3, MLH3, WARS2P1, MIER3, JAG1, ZNF510, DPP10, ZNF253, SEPTIN7, NID2, PIP4K2B, HNRNPLL, CTTNBP2, NTRK2, CADM1, MAGED2, MPDZ, ARHGAP28, MYEF2, ZBED5, MYH10,
WSB1, ZNF260, CTDSP2, PRICKLE1, COL3A1, TSPYL4, SPIN1, LHFPL3, LAMA2, CXCL12, ZNF43, ARMC3, ZBTB5, LGR4, TMX4, ZNF879, NRP1, EFHC2, NYNRIN, FMN1, ZNF441, PCDHGA2, CEP57, TMEM167A, DPY19L3,
PTPRD, COL1A2, RP11-835E18.4, GABPB1, LAMC1, ZNF112, CACHD1, ZNF542P, FREM2, TMEM106B, OLFML1, C1QTNF3, PARD3B, PDE5A, EID1, MBTD1, PNMA8A, PLEKHG1, SMARCAD1, CCDC198, OGN, KIAA1143, PDZRN4, GAS7, ZNF248
